Organism: Gallus gallus
Source: miRDB v6.0
Method: targets predicted by MirTarget, scored from 50 to 100; a score above 80 is most likely real

Predicted targets, score 80 to 90 (44):
ACBD6, ACOT9, ACPP, ADCY1, APBB2, APIP, ARHGAP12, B3GALT2, BTNL16A2, C8orf37, CCDC127, CHCHD4, CLCN1, CLOCK, COQ2, ELOVL6, ENOX2, FAM129A, FAM132A, GRAMD3, GSKIP, HOOK3, INCENP, ITM2C, KCNJ6,
KLHL41, MICU2, NEURL1, NKAIN3, OPN1MSW, PECR, PHRF1, PHTF2, PXMP4, RAB22A, RBFOX1, RNF165, SIK2, SLC4A10, STRBP, TM7SF3, TRIB2, VLDLR, ZBTB20

Predicted targets, score 90 to 100 (37):
- PRKAA2 (protein kinase AMP-activated catalytic subunit alpha 2)
- BIN1 (bridging integrator 1)
- TMOD1 (tropomodulin 1)
- ABLIM2 (actin binding LIM protein family member 2)
- PLS3 (plastin 3)
- PCBP3 (poly(rC) binding protein 3)
- HMGCS1 (3-hydroxy-3-methylglutaryl-CoA synthase 1)
- SPICE1 (spindle and centriole associated protein 1)
- SCN8A (sodium voltage-gated channel alpha subunit 8)
- MAGT1 (magnesium transporter 1)
- TAF4 (TATA-box binding protein associated factor 4)
- TMPRSS15 (transmembrane serine protease 15)
- SIK1 (salt inducible kinase 1)
- NMT2 (N-myristoyltransferase 2)
- SYPL1 (synaptophysin like 1)
- MXRA5 (matrix remodeling associated 5)
- AKT3 (AKT serine/threonine kinase 3)
- NRXN1 (neurexin 1)
- NPAS3 (neuronal PAS domain protein 3)
- CPSF6 (cleavage and polyadenylation specific factor 6)
- PIK3C2G (phosphatidylinositol-4-phosphate 3-kinase catalytic subunit type 2 gamma)
- KIF20A (kinesin family member 20A)
- MYO3B (myosin IIIB)
- CCDC28A (coiled-coil domain containing 28A)
- ADRA2C (adrenoceptor alpha 2C)
- C6orf120 (C6orf120 homolog)
- SLC30A4 (solute carrier family 30 member 4)
- MPHOSPH6 (M-phase phosphoprotein 6)
- BAK1 (BCL2 antagonist/killer 1)
- ZFAT (zinc finger and AT-hook domain containing)
- HTR7 (5-hydroxytryptamine (serotonin) receptor 7, adenylate cyclase-coupled)
- HSPB3 (heat shock protein family B (small) member 3)
- DAW1 (dynein assembly factor with WD repeats 1)
- IL31RA (interleukin 31 receptor A)
- ERMP1 (endoplasmic reticulum metallopeptidase 1)
- CA5A (carbonic anhydrase 5A)
- KBTBD2 (kelch repeat and BTB domain containing 2)

Transcript models since retired from RefSeq, score 80 or more (78):
XM_015278020, XM_015278023, XM_015278218, XM_015283965, XM_015289636, XM_015286430, XM_015282118, XM_015294593, XM_004949690, XM_015291367, XM_015288648, XM_015289621, XM_015286429, XM_015302447, XM_015280825, XM_004945336, XM_015299022, XM_003641316, XM_015286180, XM_015282121, XM_015278021, XM_015286432, XM_015283863, XM_015282122, XM_417583,
XM_015282331, XM_015276230, XM_015286424, XM_004945340, XM_015286431, XM_015280826, XM_015278027, XM_015283457, XM_015280827, XM_015289679, XM_015289630, XM_015278022, XM_015286426, XM_015278029, XM_015280591, XM_015278026, XM_015290307, XM_015278033, XM_004938794, XM_015300259, XM_015278277, XM_015289677, XM_015299021, XM_015283984, XM_015287456,
XM_015278278, XM_015300258, XM_015299023, XM_015300549, XM_015283456, XM_015294595, XM_004939125, XM_004941125, XM_015294589, XM_015299020, XM_015286428, NM_001031443, XM_420564, XM_015288394, XM_004945338, XM_015301571, XM_015286718, XM_015294594, XM_015286425, XM_015278025, XM_015281230, XM_015278018, XM_015278017, XM_015289678, XM_015294037,
XM_015278019, XM_015288395, XM_015280589

microRNA: gga-miR-1632-5p
